# MSaapap

Organism: Caenorhabditis elegans
Source: WormBase anatomy annotations

embryonic cell

Genes expressed here (5):
- egl-18 (Putative transcription factor egl-18): WBPaper00004833
- elt-6 (Transcription factor elt-6): WBPaper00040986; WBPaper00004833
- hlh-2 (Helix-loop-helix protein hlh-2): WBPaper00002826
- med-1 (GATA-type domain-containing protein): WBPaper00004636
- pha-4 (Defective pharyngeal development protein 4): WBPaper00031983

Genes expressed here: WBPaper00040986 (23):
cep-1, ceh-41, lin-26, swsn-7, dpl-1, dmd-4, zip-8, eef-1A.1, saeg-2, pbrm-1, sup-37, unc-130, nhr-49, myrf-2, B0310.2, ceh-21, sdz-28, cnd-1, dhhc-10, egl-27, die-1, ceh-36, glp-1

Identifier: WBbt:0006533
Parent terms: is a embryonic cell
